# GDP-L-fucose salvage

Organism: Dictyostelium discoideum
Source: Gene Ontology annotations
Aspect: biological process
Evidence codes: IBA biological aspect of ancestor

The formation of GDP-L-fucose from L-fucose, without de novo synthesis. L-fucose is phosphorylated by fucokinase and then converted by fucose-1-phosphate guanylyltransferase (EC:2.7.7.30).

Genes annotated directly (2):
- DDB_G0269678 (hypothetical protein): involved in, IBA
- fpgt (fucose-1-phosphate guanylyltransferase): involved in, IBA

Identifier: GO:0042352
Synonyms: GDP-L-fucose biosynthesis, salvage pathway; GDP-L-fucose biosynthetic process, salvage pathway
Parent terms: is a GDP-L-fucose biosynthetic process; is a metabolic compound salvage
